Organism: Homo sapiens
Source: miEAA, NPInter mature

microRNAs (1):
- hsa-miR-488-3p

microRNA set: Sox9 b
